GO0071318 cellular response to atp
Homo sapiens, miEAA, miRWalk GO mature

microRNAs (20):
hsa-miR-1-3p hsa-miR-124-3p hsa-miR-128-3p hsa-miR-130b-3p hsa-miR-148a-3p hsa-miR-15a-5p hsa-miR-16-5p hsa-miR-192-5p hsa-miR-218-5p hsa-miR-223-3p hsa-miR-25-3p hsa-miR-26b-5p hsa-miR-324-5p hsa-miR-331-3p hsa-miR-335-5p hsa-miR-484 hsa-miR-615-3p hsa-miR-877-3p hsa-miR-92a-3p hsa-miR-99a-5p
